Organism: Mus musculus
Source: MSigDB 2026.2.Mm, GO biological process

Members (17):
Abcg2, Racgap1, Slc13a1, Slc13a4, Slc25a10, Slc26a1, Slc26a10, Slc26a11, Slc26a2, Slc26a3, Slc26a4, Slc26a5, Slc26a6, Slc26a7, Slc26a8, Slc26a9, Ucp2

Set: GOBP_SULFATE_TRANSMEMBRANE_TRANSPORT
sulfate transmembrane transport
Exact source: GO:1902358
